Coagulation factor deficiency syndrome
Homo sapiens, DisGeNET, all sources

UMLS: C0272315
Class: Disease or Syndrome

Score 0.1 to 0.3 (1):
- F11 (coagulation factor XI)

Score below 0.1, mostly text-mined (12):
COX8A, GGCX, VKORC1, MCFD2, F2, F8, F10, LMAN1, ABCC6, CRYGD, F3, VWF
